Cell type: Macrophage, Uterus, Cervical cancer
Species: Homo sapiens
Database: CellMarker 2.0
Cell Ontology: CL:0000235
Papers: Single-cell transcriptomics reveals the landscape of intra-tumoral heterogeneity and transcriptional activities of ECs in CC. Molecular therapy. Nucleic acids 2021 (PMID 33996252)
Tissue: Uterus
Condition: Cervical cancer

Marker genes (2):
- CD3: experiment (PMID 33996252)
- TIGIT (T cell immunoreceptor with Ig and ITIM domains): experiment (PMID 33996252)
